# GLTSCR2

Organism: Homo sapiens
Source: Harmonizome dataset Pathway Commons Protein-Protein Interactions
Set type: interacting protein
Association: protein-protein associations from low-throughput or high-throughput protein-protein interaction data
Measurement: association by data aggregation

glioma tumor suppressor candidate region gene 2.  (NCBI Entrez Gene Database, 29997)

Genes (655):
ME2, POLR2H, SLTM, SHMT2, IGF2BP3, NSUN2, SNRPD3, NELFE, TARBP2, RPLP1, FUS, RPL38, EIF2S2, PRKRA, KPNA1, RPL35, MRPS26, SNRPD1, SUB1, GTF2I, LARP4, SEPTIN2, CCAR1, CRYBG1, RPL31,
RPP38, SRBD1, FGFBP1, RPL6, TIAL1, SRP14, ERCC1, TFB2M, CTNND1, RPL27A, SEPTIN7, RPL5, H1-3, CDK3, SNRPD2, SAFB2, CAVIN3, NARS2, CPSF1, GEMIN5, H1-1, FARSB, CCT4, PSMB4, IFI16,
MTDH, EIF3G, PRPF4, HPSE, RPS23, ZC3H11A, TDRD5, YBX3, NOC4L, MRPS12, KCTD17, RFC2, EIF3K, CCDC86, MRPS34, PRPF3, TECR, CKAP5, SNRNP200, USP10, NAA38, SRPRA, ABRAXAS2, GTF3C2, PYCR3,
LAMA5, SNRPA1, ERP44, MICU1, SSB, PPP1CA, TFAM, SF3B2, CAND1, LDHB, CCT5, HNRNPA2B1, TRIM25, SRSF1, ZFR, RPS2, MCM3, SRSF2, CASK, GRWD1, TARS2, HDLBP, ACLY, CPT1A, NUP188,
MPG, TRMT61A, SNRPB2, UPF2, RPL23A, SF3B3, ZFP91, NOC3L, POLR3C, TMEM109, API5, FAR1, MRPS17, RPS11, USP45, DDX50, LRRC59, RBM42, PRPF6, PRKDC, CCT7, MRPS14, RPLP2, FXR1, CCT3,
SYNE1, POLR2I, RRP12, MRPS16, MRPL15, MYBBP1A, HAP1, PNMA2, MRPS31, DDX54, POLR2C, MARCKS, GTPBP10, PES1, LDHA, EEF1G, DHX16, ATP5PD, MRPL40, RPL18, GPATCH4, HNRNPUL2, EIF2AK2, PNPLA6, POLDIP3,
RPL8, QARS, UFL1, SND1, RPL17, MRPS15, PLEC, SRSF6, LAD1, THRAP3, KHDRBS1, SGPL1, HNRNPL, FIP1L1, HSPA9, HTATSF1, CDK2AP1, CKAP4, RPL26L1, MRPL18, PABPC4, PLRG1, STAU2, EXOSC5, RPS7,
WDR48, PSPC1, CSDE1, RPS24, MCM5, HNRNPR, RARS1, LRRC1, RPS12, TRIM29, EWSR1, FLNA, DDX21, SSR4, EEF1E1, HNRNPU, HNRNPAB, DHX15, RPS3A, DAZAP1, EMG1, USP39, EME1, EIF3F, YLPM1,
NUP50, AGBL1, TSLIG3B, SFPQ, MYL6, ATP5F1A, RPL3, MRPL11, LIG3, C1QBP, POLR1C, HNRNPM, MRPS2, EEF1B2, ATP5PB, RANBP2, MTREX, MRPS9, RPL36A, F7, ANXA2, RPS8, EIF3A, CCT8, PGAM5,
MATR3, SDAD1, POLR2E, ATP5F1C, NELFB, EBNA1BP2, BCLAF1, PCBP1, HNRNPA3, EIF2S1, MSH3, EIF3H, RSL1D1, ELAVL1, GTF3C4, CHTF18, H1-10, IMPDH2, CPSF2, CPSF6, DICER1, SLX1B, GNL2, DNAJC13, EXOSC6,
RPL10, CIRBP, SRSF3, GTPBP4, CNP, SSBP1, EIF3L, HACD3, RBM3, PARP1, GID8, MSH2, KPNB1, DAP3, XRN2, PABPN1, DDX6, HNRNPD, RPS10, RECQL, ZC3H15, LSG1, RPS3, AIMP2, SLC3A2,
EDC4, CPNE1, RPL26, DDX27, PUS1, EIF3C, IGF2BP2, DDX17, RPL4, CCT6A, RPL15, C19orf53, SART1, SEPTIN9, HNRNPC, HNRNPH3, NOP9, MICU2, SAFB, AKAP1, ZC3HAV1, RBM14, RPL7, TMEM214, MTHFD1,
ALB, PURA, PLOD3, LIN7C, RPS28, PRPF8, XRCC6, UIMC1, RPL23, UBA3, FASTKD2, FUBP3, SLIRP, UTP4, NONO, ACOT9, HP1BP3, EEF1D, KARS1, TUBA4A, EFTUD2, IMP3, ZCCHC3, TRIM28, AUH,
MRPS7, DBR1, EPB41L1, RBM17, DDOST, ABRAXAS1, CCNA2, HEXIM1, STAU1, S100A10, RARS2, DHCR24, CTCF, CDC42, NOA1, DRG1, SLC27A2, DDX46, DCAF10, ZNF346, EIF3M, RTRAF, UTP23, UBA52, COPS2,
RTCB, YBX1, NOP16, FTSJ3, POLR1G, RBBP4, HNRNPA1, FAM120A, ZCCHC8, RPL32, FBL, HNRNPA0, FARS2, RPS9, RPS27, DDX1, CAPZB, DPY30, NCAPD3, POLD3, TSPYL1, MOV10, STRAP, CDK1, SSU72,
TMOD3, MYH10, HMGB2, PRMT1, DNAJC9, TRMT112, SF3A2, NAP1L1, U2AF1, SUPT5H, AHNAK, GVINP1, RPL21, TP53, PPP1CC, SF3A3, RBM15, ZNF787, TUBB, LRPPRC, MRPL12, AIMP1, RPL7A, SF3B4, NUCLEOLIN,
SYNCRIP, RPS15A, LARP1, HSD17B4, EIF2S3, DDX23, SLC1A3, RBM39, CHLSN, ESYT2, COLGALT1, NUSAP1, ATP5F1D, DDX5, PIK3CG, NOLC1, KCTD12, LSM3, POLR2B, SF3B5, SRSF4, FUBP1, BCAS2, MRPS18C, POLD1,
SRSF7, COL17A1, MED1, SMARCC1, RPL22, NUDT21, RPS29, SNRNP70, CAPRIN1, HNRNPF, RBM27, SNRPC, CHCHD1, DDRGK1, HNRNPCL1, NOP2, EPRS1, RBM26, POLR2A, RALY, THNSL1, ERH, MCM4, USP7, PPIG,
PKP3, DDX56, DHX9, PRPF31, PUF60, UBC, MRPS11, DIS3, BYSL, MYL12B, RRS1, NIPSNAP1, RPS6, PRRC2C, DDX18, SREK1, RPS18, ILF2, POLR2D, EIF4G1, IARS1, MAGT1, SLX4, PTBP3, PPIL4,
CHERP, GTF3C5, RPN1, EIF3E, HNRNPK, DARS2, H4C6, IFRD1, BABAM2, RPSA, CCDC124, BUD23, ATP5PO, HNRNPDL, EIF3I, CPSF7, PLCD3, DHX30, SRP9, TOP1, MTFMT, ERCC4, MRPL9, MRPS28, SF3A1,
BMS1, ATAD3A, G3BP1, MPHOSPH10, KHSRP, CCT2, PNO1, RPS25, LARS1, ASPH, NOP56, FARSA, KPNA2, PCBP2, BARD1, H1-5, LSM6, SNU13, EIF4H, TERF2, PTEN, EIF4B, PTCD3, LYAR, H1-4,
PUM3, PTBP1, RPL24, MRPS35, MOGS, MRM1, CAPZA1, DDX28, ILF3, RFC4, TSR1, MRPS18B, UTP3, HARS2, IGKV4-1, MGME1, AKAP8, MAP4, BRCC3, YARS2, NAT10, HNF4A, BABAM1, TUFM, LSM7,
CAVIN1, PTRH2, TOLLIP, TCP1, MRPS27, NPM1, SIRT7, PHF5A, MRPS23, RBM19, EIF3D, SRPRB, ESF1, PRPF19, GNL3, H1-2, MRPL41, CCDC88C, EHHADH, HSPA1B, TERF2IP, PPP1R10, HADHB, U2AF2, GTF3C1,
MARS1, SRSF11, EXOSC4, TAF15, CSTF3, YTHDF3, RTCA, RBMX, NOP14, SLX4IP, HNRNPH1, RPL36, BAG5, RPL27, POLR2G, CHD3, SF3B1, PSMA1, ALYREF, ZC3H4, CSTF2, MARK2, SNRPE, POLR1A, RPS17,
CSTF1, RPS13, RPS14, ZNF326, DDX47, SOX15, AIFM1, ESYT1, CDC5L, DDX3X, XRCC5, MDM2, DKC1, RPL19, PLK1, TJP1, MRPL48, IQGAP1, DARS1, NOC2L, TARDBP, FMR1, BUD31, NOM1, NARS1,
MYH9, RPS15, TRMT6, HSPA8, POLRMT, UTP14A, TOX4, PFAS, SLC25A3, U2SURP, CORO1C, G3BP2, CELF1, THBS1, NRDC, LSM2, POP1, RPS26, SRSF5, SPATS2L, NAE1, TEX10, SERBP1, EIF6, PABPC1,
HADHA, RPS4X, EIF3B, TMPO, MUS81

Link: http://www.ncbi.nlm.nih.gov/gene/29997
